Organism: Saccharomyces cerevisiae
Source: YeastEnrichr library GO Biological Process 2018
Set type: genes annotated to a Gene Ontology biological process

Genes (27):
- CDC7 (serine/threonine protein kinase CDC7)
- SAP30 (Sap30p)
- CDC6 (AAA family ATPase CDC6)
- WTM2 (transcriptional modulator)
- BDF1 (chromatin-binding protein BDF1)
- SDS3 (Sds3p)
- PHO23 (Pho23p)
- RXT2 (Rxt2p)
- SIF2 (Sif2p)
- OAF1 (oleate-activated transcription factor OAF1)
- YAP5 (Yap5p)
- UME1 (Ume1p)
- PAF1 (Paf1p)
- GSP1 (Ran GTPase GSP1)
- ORC5 (origin recognition complex subunit 5)
- HST2 (histone deacetylase HST2)
- CDC45 (DNA replication initiation factor CDC45)
- MCM5 (MCM DNA helicase complex subunit MCM5)
- RTF1 (RNA polymerase-associated protein)
- RPD3 (histone deacetylase RPD3)
- WTM1 (transcriptional modulator)
- YRB2 (Yrb2p)
- SIN3 (transcriptional regulator SIN3)
- CTI6 (Cti6p)
- CTR9 (Ctr9p)
- DEP1 (Rpd3L histone deacetylase complex subunit DEP1)
- HDA1 (histone deacetylase HDA1)

Gene set: regulation of chromatin silencing at telomere (GO:0031938)
